# hsa-miR-29b

Organism: Homo sapiens
Source: miRecords validated targets

Validated targets (14):
- BACE1 (beta-secretase 1): PMID 18434550
- CDC42 (cell division cycle 42): PMID 19079265
- CDK6 (cyclin dependent kinase 6): PMID 19850741
- COL1A1 (collagen type I alpha 1 chain): PMID 19913496
- COL2A1 (collagen type II alpha 1 chain): PMID 21665270
- COL3A1 (collagen type III alpha 1 chain): PMID 20201077
- DNMT3A (DNA methyltransferase 3 alpha): PMID 17890317, 19211935
- DNMT3B (DNA methyltransferase 3 beta): PMID 17890317, 19211935
- MCL1 (MCL1 apoptosis regulator, BCL2 family member): PMID 17404574, 19850741
- MMP2 (matrix metallopeptidase 2): PMID 21793034
- PIK3R1 (phosphoinositide-3-kinase regulatory subunit 1): PMID 19079265
- SP1 (Sp1 transcription factor): PMID 19211935, 19913496
- TCL1A (TCL1 family AKT coactivator A): PMID 17178851
- TET1 (tet methylcytosine dioxygenase 1): PMID 19850741
